Organism: Gallus gallus
Source: Gene Ontology annotations
Aspect: molecular function
Evidence codes: IBA biological aspect of ancestor

Genes annotated directly (3):
- ACTB (actin, beta): enables, IBA
- ACTG1 (actin gamma 1): enables, IBA
- ACTG1L (actin gamma 1 like): enables, IBA

GO term: structural constituent of postsynaptic actin cytoskeleton
The action of a molecule that contributes to the structural integrity of a postsynaptic actin cytoskeleton.
Identifier: GO:0098973
Parent terms: is a structural constituent of cytoskeleton; is a structural constituent of postsynapse
